Gene list: WP_GNAQ_P_R183Q_DRIVES_CAPILLARY_MALFORMATION
Species: Homo sapiens
Database: MSigDB 2026.2.Hs, WikiPathways
Description: GNAQ p R183Q drives capillary malformation
Exact source: WP5501

Members (25):
ANGPT2, GNAQ, NFATC1, PKN1, PKN2, PKN3, PLCB3, PPP3CA, PPP3CB, PPP3CC, PPP3R1, PPP3R2, PRKCA, PRKCB, PRKCD, PRKCE, PRKCG, PRKCH, PRKCI, PRKCQ, PRKCZ, PRKD1, PRKD2, PRKD3, RCAN1
